# DRG2

Organism: Homo sapiens
Source: Harmonizome dataset Pathway Commons Protein-Protein Interactions
Set type: interacting protein
Association: protein-protein associations from low-throughput or high-throughput protein-protein interaction data
Measurement: association by data aggregation

developmentally regulated GTP binding protein 2. This gene encodes a GTP-binding protein known to function in the regulation of cell growth and differentiation. Read-through transcripts containing this gene and a downstream gene have been identified, but they are not thought to encode a fusion protein. This gene is located within the Smith-Magenis syndrome region on chromosome 17. [provided by RefSeq, Jan 2012] (NCBI Entrez Gene Database, 1819)

Genes (12):
- ADSL (adenylosuccinate lyase)
- API5 (apoptosis inhibitor 5)
- CHEK1 (checkpoint kinase 1)
- EHD1 (EH domain containing 1)
- MAX (MYC associated transcriptional regulator X)
- NEDD8 (NEDD8 ubiquitin like modifier)
- NT5C2 (5'-nucleotidase, cytosolic II)
- RSBN1L (round spermatid basic protein 1 like)
- RWDD1 (RWD domain containing 1)
- SUMO2 (small ubiquitin like modifier 2)
- UBC (ubiquitin C)
- UBE2R2 (ubiquitin conjugating enzyme E2 R2)

Link: http://www.ncbi.nlm.nih.gov/gene/1819
